Organism: Homo sapiens
Source: Enrichr library Rummagene kinases
Set type: gene sets mined from supplementary tables of open-access papers
Resource: https://rummagene.com/

Genes (27):
FCGR2A, SYK, IDH2, CUL3, ABRAXAS1, MAP2K2, CDH1, TP53, CEBPA, GNAS, MSH2, SDHB, PDGFRB, EMSY, JAK3, ATRX, NSD1, EP300, SMARCB1, FLT4, RAD51, BCL2L1, ERBB4, POLD1, MET,
RHOA, NCOR1

Set: PMC8522100-12967 2021 3108 MOESM1 ESM.docx-0-ALK ALK
Study: PMC8522100
